Regulon: AT5G05550 binding targets (part 1 of 2)
Species: Arabidopsis thaliana
Database: Plant Cistrome DAP-seq (O'Malley et al. 2016)
Family: Trihelix
Product: sequence-specific DNA binding transcription factor
GEO sample: GSM1925672
Assay: DAP-seq on PCR-amplified, unmethylated leaf genomic DNA
Peaks: 8441
Target rule: peak summit from 1,000 bp upstream to 200 bp downstream of the gene start

Genes with a peak near their start (3638):
AT2G33490, GMII, AT5G49110, AT2G13550, AT3G26720, EDF3, AT2G45540, AT4G18530, CNGC6, SEC22, AT3G10770, KAT3, AT2G23321, AT5G64541, AT2G01020, RABA1c, AT1G77620, AtPOT1a, EGY1, VIP4, AT2G46150, PMP22, AT3G09570, XBAT33, AT1G31730,
ZFP8, AT1G01453, AT1G71740, AT1G26218, AT2G18770, AT2G34810, DCP2, AT1G53460, AT1G48280, VPS20.2, AT3G08960, AT3G25720, AT1G53250, AT3G17670, AT4G19380, AT1G25375, AAP3, MSRB3, SCRL22, AT1G48210, AT1G76910, AT2G02680, AT3G59640, AT5G54520, DL1B,
AT1G77260, AT2G22660, AT5G07150, AT1G49475, AAE1, PTB1, AT3G01210, AT2G41231, NOP56, AT5G25080, AT1G63420, AT4G38820, AT5G17540, BAG2, AT2G31018, AT3G05410, NP1, AT3G52105, AT5G09430, AT1G78620, AT1G77093, AT3G25716, AT1G76450, AT1G12440, AT5G56920,
AT5G41770, HHP5, AT2G24990, AT3G29375, FER2, Fes1C, MSL4, AT1G80540, IAR4, AT5G16090, PYRD, AT5G14850, TOM40, AT4G14720, AT5G40290, AT5G19840, AT5G64230, GH9B1, AT5G36240, AT3G03130, AT4G19970, AT5G45275, AT1G10095, PP2C5, AT3G45420,
PYL3, AT1G32520, AT2G12170, AT1G37000, AT2G43700, AT1G73970, AT3G55520, AT5G64730, AT4G01575, RGP2, HKL1, AGO1, AT2G33175, GG1, AT1G77090, AT1G65080, PI-4KBETA2, AT2G24410, AT5G19640, AT5G19250, AT5G11000, AT2G43300, FEY, ATOEP16-2, SOL1,
AT1G07170, AT5G03660, AT5G39020, AT1G58110, AGL99, AT1G49032, AT4G15010, BCCP2, PSP, AT2G38570, AT3G45540, KUF1, BAS, AT3G25990, AT1G31990, AT3G50685, AT2G37120, AT3G25715, AT1G79290, AT1G18530, GPRI1, ARF17, AT2G16660, AT4G11655, AT2G33435,
DBE1, AT5G51610, AT5G39600, AT1G52930, TMM, GulLO1, AT3G56470, WEE1, AT3G46210, IQD27, AT2G42660, AT5G55580, AT1G48160, TUB5, BGAL17, AT5G45580, AT5G45660, AT2G41710, RPN8A, ATB' BETA, AT3G59950, AT3G14190, AT4G35380, AT3G53370, AT5G39350,
LAC11, FAS2, AT4G01860, DIT2.1, CESA10, AT5G57580, AT4G32920, AT4G17440, AT2G21580, RAP, TPS11, AT5G04000, NFD4, OPT4, AT4G08868, AT3G19002, AT1G71970, AT4G34412, AT1G70200, AT2G02510, AT5G23470, AT1G62130, AT3G07920, AT3G21290, AT2G35260,
REV7, AT5G15175, AT5G43910, AT2G27680, AT3G27340, AT4G31460, ABCG4, AT4G01240, AT5G14860, AT3G62580, AT3G27420, IRX14, LARP6c, AT4G14100, AT4G19400, AT1G74545, AT3G49820, QUA1, SIR, EXL7, AT1G63110, AT3G18680, AT2G34580, AT3G06970, AT3G28695,
AT4G10630, SEF, GLIP5, PSD1, AT1G11125, MAPR2, AT1G67340, GRL, AT3G54100, CDPK6, AT2G26800, TED3, AT5G52540, AT3G18215, RAD23A, MAPKKK15, TIM23-2, AT2G36885, AT5G61190, AT5G19370, AT1G21340, AT2G37470, NAC064, Hop2, COB,
AT5G59970, AT5G56940, AT5G44760, AT1G55365, AT3G54085, AT2G47310, AT1G62270, PMSR1, APC7, GSTL2, RHM1, AT5G08230, AT1G55160, PGM, AT1G13350, AT1G07860, AT2G34123, AT2G24350, AT3G57590, AT1G48200, AT5G53310, 3BETAHSD/D2, AT3G28710, AT2G17033, PAP15,
Plsp2A, CMPG2, PTAC3, PDE149, ILL1, AT1G10730, AT3G49725, AT3G23255, SERAT1;1, UGT71C5, CNX7, AT1G28180, AT1G13470, AT5G04020, AT3G17130, SGS3, AT5G02710, AT1G16570, CNX3, AT1G13530, AT1G19000, AT2G41930, SYP72, PS1, YUC7,
AT1G77770, AT1G33415, AT4G40050, AT3G60380, AT1G64185, AT1G01448, AT1G53780, AT3G15605, CKA3, PRA1.G2, AT4G36190, AT1G05205, AtSPO22, STP6, AT3G27230, AT5G60615, PEX5, AT4G39150, AT2G11626, AT3G50650, ASE2, BIO2, BSK10, AT4G15470, AT5G60630,
PIPK11, AT5G53330, AT5G02530, AT4G31250, AT3G53670, AT4G36010, AT3G02420, AT4G14480, AT4G15000, ATOEP16-4, AT1G45165, AT4G22940, UMAMIT3, AT4G05240, AT5G39570, AT3G56900, Cand7, ZFP5, AT5G24080, AT5G08780, SAC3B, AT3G58760, AT3G61260, AT2G45126, IAA7,
REV3, AT3G50682, AT2G45780, AT2G16980, AT2G01970, AT1G78280, CDC6, ftsh10, CPR5, AT4G00520, AT3G20430, WRKY55, AT1G73850, CIP111, AT5G44940, EMB3142, AT4G14920, AT1G01870, PP2-B1, AT3G11120, AT3G48237, AT4G36648, AT4G33910, AT1G80325, AT2G03667,
EC1.2, GAD2, AGL103, ACX2, DHAR3, AT1G62820, AT5G35760, AT5G57070, MCM2, PRR7, AT5G62865, AT4G29700, AT4G00500, AT4G28070, TGG3, AT3G47940, MOS2, AT2G23985, AT4G30260, AT5G28823, AT5G17270, AT3G61560, AT4G29310, AT2G25260, AT2G22270,
MGT9, HVA22K, THM1, DRT100, AT5G43660, AT4G08263, SYNC1, PIN6, EMB2453, P4H2, AT1G79260, AT3G27416, AT1G50350, AT1G13480, BSK1, AT5G58510, AT2G20515, MYB27, AT4G38940, AT5G45990, AT5G61610, KCS18, AT3G56010, AT1G73160, AT3G56920,
ANNAT8, ADL6, AT2G47720, AT4G28990, AT2G37555, AT2G04235, UBP12, AT3G52710, TERT, XT1, AT3G17550, AT4G35130, NAC093, AT1G28540, AT1G50740, AT1G19690, SPPL1, AT1G61540, MGT4, SNRK2.1, emb1473, AT1G67400, cPT4, AT4G19220, MIR403,
GATL2, RLF, ETP1, AT5G13560, PEN3, AT2G04100, FLS4, AT3G04950, MYC3, ZFHD1, AT5G63080, AT3G09280, AT1G54700, AT3G55810, AT3G29633, XRN4, RPS15AD, RAP2.7, iqd15, UGT71B8, AT4G08240, MOS11, AT5G60160, AT2G27130, AT4G24630,
PUMP1, AT2G15327, AT2G33510, AT5G64401, AT1G17640, AT5G40860, AT2G39620, AT3G21540, AT5G05300, PTP1, LFY, AT2G14255, AT5G14450, GAMMA-TIP, AT4G39795, AT3G03570, NUDT7, AT5G35930, AT2G43690, AT4G25800, AT4G01865, AMK2, AT5G57080, GFA2, RAD23B,
AT5G07420, FdC1, MEE49, EMB2771, AT2G45670, AT3G47980, AT3G12502, AT2G05752, AT1G80550, AT5G02910, TRM21, AT4G15242, MMH-1, CAK1AT, ACT8, AT5G40190, AT5G60285, MSS1, RDUF2, AT1G34010, AT4G14260, WRKY15, AT5G08770, AT1G18440, MYB11,
AT3G03341, AT1G06380, AT1G71210, NTMC2T2.1, RECQI1, AT3G51980, AT4G03150, scpl35, ZYP1b, AT1G77340, KRP6, TOR1, AT1G08910, AT5G19960, PNC1, AT3G48810, AT2G32820, AT5G07960, AT5G22820, SR30, AT5G10920, AT2G20740, PGSIP5, AT1G55210, DGAT3,
MIR773a, EDA31, AT5G10070, AT3G18420, AT5G05520, AT3G07180, AT3G12470, ML4, AT1G54380, OVA4, AT1G61600, FAD5, AT2G40420, AT5G14260, AT4G18590, AT5G17840, AT5G51900, p24delta5, UBC1, AT1G27690, AT2G01023, AT5G40600, AT5G16210, AT3G12290, RBL1,
AT4G01040, SRS, AT5G11650, AT3G62890, AT1G35660, AIG2, FIO1, AT2G38480, AT1G76600, AT5G28750, AT3G17280, BIP1, AT2G37150, MBD4, AT3G31068, MIF3, AT4G11440, UNE18, SDHAF2, SDG16, AT4G39470, MFP1, LIP1, AT1G33250, AT3G43833,
AT1G17620, SmD3, CAND1, AT2G42240, AT4G36750, AT1G27880, AT4G11450, AT1G12470, AT4G10950, AT1G53530, AT4G33930, AT3G03000, AT2G18740, AT5G40670, AT4G35655, AT3G08910, TET14, AT5G07140, AT4G26730, AT3G01329, AT1G16040, AT1G09580, AT5G01170, AT2G37585, EPC1,
AT5G41330, AT1G51310, AT1G15970, AT3G26470, AT2G14045, AT5G41765, AT3G44950, AT5G28463, LCL1, AT3G48298, AT3G46630, AT3G53170, AT4G15810, KICP-02, AT4G23860, CAK4, AT2G32550, AT5G54540, AT5G21378, BZIP25, AT2G47540, AT1G12805, AT5G19970, AT2G20930, AT3G18291,
APM1, AT1G28307, ftsh9, AT3G42148, MES15, AT5G63135, AT4G35295, emb1129, COPT3, PFA-DSP4, MAKR5, AT5G25754, AT3G45050, PUB17, KCO6, SDP6, AT5G56745, AT5G38212, KDTA, AT5G02815, AT3G15250, PLL1, AT4G17930, MRB1, AT5G24000,
AT2G46120, AT2G25100, AT5G15022, GAMMA CAL1, BAM1, AT4G39952, WRKY48, AT5G13920, CA2, AT5G67050, PAP20, AT1G51370, PSAE-1, AT2G15110, IMPA-5, CUL3, AT3G09035, AT4G16765, EMB93, AT3G24068, AT3G41768, SDG4, AT3G15450, AT3G61180, AT1G32120,
AGP18, AT1G47380, AT1G31175, VDAC5, AT2G25310, AT1G75200, AT3G27200, AT3G06610, AT1G15240, XYLT, AT3G14430, AT1G06590, AT5G63550, OFP16, AT1G21920, AT5G62065, PYRB, AT5G17250, AT1G55625, SS4, AT1G71350, SWI3C, AT3G47910, LOX6, AT3G26820,
ANK6, AT2G22600, AT3G07440, AT3G14880, AT5G61630, AT4G02465, GCP1, SIP1, PSAD-1, AT4G14272, AT1G69710, PK1, AT1G73180, CPD, DCAF1, AT3G27330, AT5G06480, AT1G80290, LSM8, AT1G01440, AT2G25130, AT1G63250, AT5G14011, ACBP4, AT1G51380,
AT2G33509, UKL4, ATU2AF65A, AT5G62840, AT5G50360, AT3G43583, AAT, IMD3, ETFBETA, KCO3, SBT3.5, AT5G45700, cICDH, AT4G27280, AT1G71950, AT2G20784, AT1G52590, AT2G20725, AT1G68080, AT2G40205, AT5G65615, AT5G11850, SWI3B, AT3G24518, AT3G05280,
AT3G62200, AT4G12065, AT3G55290, AT4G10740, CYP721A1, AT1G62730, AT1G48315, AT4G15020, AT2G09970, AT1G72950, ICU2, AT5G03420, SS2, LSP1, AT2G36300, LPA2, AT2G37478, AT3G01331, FDM1, AT1G49830, LDL1, AT2G41130, MUR3, AT5G46840, AT2G21960,
PYL12, COQ3, TRXF1, ACDO1, BPM4, AT5G47480, PHT4;3, AT1G50510, UCP3, SFC, AT5G16810, AT3G53690, AT3G54363, MEI1, AT4G13070, AT4G22760, CLPP5, PRP1, ATERDJ3A, AT3G18362, AT3G45040, AT4G31510, AT5G63190, LOX1, ATZW10,
AT2G23348, AT5G43140, ARR7, ACT11, AT5G40140, AT2G41600, GPAT8, ARFD1A, AT3G18260, NCED4, AT1G20015, CYP89A9, AT1G49390, AT5G46070, AT5G18700, AT1G05840, SRO3, OPT2, IRX3, AT2G41750, PPD1, AT1G76290, NAM, AT1G30300, AT4G27654,
FLK, HDA18, AT4G00890, AT5G25800, AT5G47150, AT3G18210, AT2G21690, CRK11, AT1G13910, SQE2, AT1G25480, AT4G14490, PMM, CHR4, AT3G52120, LCR53, AT2G42030, AT5G34829, AT1G51130, VPS9A, AT4G16750, AT5G05990, GlcNAc1pUT1, CSLD6, AT5G13250,
AT3G58800, RPA2, ATMAP4K ALPHA1, AT2G46100, AT1G75000, HDG4, AT3G50800, AT1G47310, PPCK1, AT5G44569, PP2A, BSK11, AT1G02330, AT5G05510, AT4G02940, COAD, AT5G11310, AT5G06490, AT2G17705, AT4G31830, CLE20, AT4G15970, AT2G03250, ADS2, RCAR3,
AT5G59740, AT1G72130, AT5G48530, AT5G60963, ATCHX8, PYM, AT4G24880, AT3G63320, AT5G27980, MES16, AT5G51170, AT3G48550, RSW3, AT2G12461, LOI1, WRKY4, BT1, AT2G28730, MSL6, AT3G19520, AT1G72740, AT1G62305, AT1G53010, AT5G18320, PQL3,
PDE247, AT5G25450, 2A6, AT5G24640, YUC4, GPP1, AT5G18710, AT4G03115, AT3G25855, RHB1A, PRHA, AT3G01142, AT5G59650, TOC1, AT1G07820, AT3G56750, AT1G06002, AT1G15230, AT4G08455, AT5G05310, PK3, AT5G01175, AT5G38990, GATB, GSL1,
AT1G11175, AT3G52790, AT3G09720, BXL3, GIF3, SVR3, AT1G74470, AT1G31870, AT4G21780, AT1G28590, NHX6, BGLU25, AT3G23770, AT2G32415, AT4G12710, AT2G42370, RPS4, MEF19, AT3G55140, ECI1, EXPA13, AT2G37650, Phox4, BHLH100, SEH1H,
AT1G66245, AT5G50900, CAM3, AT3G49400, SRC2, LEA7, AT3G47890, VTC2, CDC48B, AT1G01910, AT3G28330, CRK39, AT1G28530, PRMT6, NEET, TUB1, AT3G09360, AT2G26940, AT3G30160, MEE15, AT4G04990, ZIP8, AT1G49380, AT3G46890, AT1G15830,
MEE48, AT5G22070, AT5G44495, AT4G29490, PUM8, AT1G23890, AT2G27940, AT1G27000, AT2G39640, AT5G64680, SUVH2, AT5G24490, ADAP, AT4G15475, TH1, AT1G32760, AT5G18630, APEM9, AT1G25240, AP4.3A, AT5G60964, AT5G24350, UDG4, AT1G11390, AT5G04750,
AT1G17520, AT1G64130, AT5G50860, TRM25, AT5G66960, AT1G47670, AT1G15590, NAC048, AT3G51470, ZTL, DRT102, AT3G28700, VMA10, AT2G41790, DDB2, STP12, AT1G19230, MEE34, AT1G54930, AT3G03370, AT1G12380, AT4G28068, AT5G54530, AT4G27875, TIM17-1,
ACBP5, AT1G45160, CS26, SQS1, HEXO3, DIP2, AT4G01200, AT3G03420, AT4G16155, AT1G28090, CRR2, TRXF2, AT2G30020, AT3G54160, AT3G01360, GLB3, AT2G31600, IBS1, AT1G25520, AT1G06580, SK3, AT5G42440, AT1G79080, AT2G34100, AT2G41178,
AT1G29680, BGAL16, AT3G14260, AT1G76630, AT1G31335, AT1G34150, AT1G28140, AT5G41690, XXT4, AT4G20030, AT1G80690, AT1G57540, LDL2, AT1G03106, AT5G20550, CKB1, AT1G04140, AT5G24680, CLPP6, OMTF3, NP3, AT2G20250, AT2G41080, NAC001, AT5G65820,
AT3G54625, UGE2, CYCD1;1, RHS12, AT5G11840, AT1G04930, AT5G46080, AT2G46290, MAMI, LON1, FAC19, VAP27-1, BZO2H1, AT5G65685, AT3G43740, WIN1, AT5G53440, AT1G70220, ALDH10A9, AT5G03100, AT5G56770, AT3G07185, AT3G21790, HAP2, AT1G14670,
MTR4, DAA1, AT1G62422, ACR11, AT1G07500, AT2G37240, AT2G42990, LHB1B1, EML3, AT2G26840, PIRL3, PPCK2, LINC3, TOM2B, AT5G63000, PHB7, AT1G44890, AT5G59613, AT1G14450, AT2G41225, ARP7, POLA3, EMB2423, AT4G34280, AT3G25660,
AT3G19870, WOX14, AT4G10130, SEC15B, AT5G43670, AT1G52730, AT3G06160, AT3G60310, emb2735, AT5G19670, NEF1, RLP16, ATU2AF35A, AT1G22570, HGO, AT1G72170, THX, LOS2, AT5G08630, AT1G31240, AAE7, AT5G49840, AT3G43340, AT1G59910, PIPK10,
ROL5, AT2G43465, AUR2, AT4G14620, FTRA2, AT1G68360, AT1G09730, MIR393b, BETA-UP, AT1G20290, LPA1, EIF4B1, CHR5, AT1G72070, PSAG, BEH1, AT5G64790, VDAC4, SGT, AT4G26542, AT5G06280, emb2458, AT1G28680, AT5G38680, AT2G07687,
AT5G14730, AT4G12540, AT1G65020, c-NAD-MDH1, MEE26, NPC4, AT2G03110, AT5G54145, TIC55-II, NAC070, CHR17, AT2G05120, AT2G45161, AT3G04890, AT1G56020, AT2G30050, CYP77A5P, BSK9, AT5G05550, LCBK1, AT3G18310, AT5G14230, AT5G19940, AT2G07280, AT1G19620,
IDH-VI, AT2G37840, GEK1, AT5G23330, PCL1, AT5G54300, SAR1, TIM23-1, AT4G05090, AT2G43550, AT2G22650, AT5G40645, AT1G24095, AT1G28690, AT5G48650, AT2G24945, ARI1, AT1G76994, AT5G41190, UMAMIT6, AT4G17070, AT3G03880, AT4G16190, MPL1, AT1G18700,
EMB269, AT4G36270, AT1G49650, AT3G26490, AT2G39100, CNX1, AT1G23100, PLL2, AT3G09620, AT4G33500, FYD, HUB2, AT3G22980, FOLT1, AT1G68200, AT3G04410, AT2G36330, AT4G20310, PRP40B, HTB11, AT1G11220, AT3G52320, AT1G58050, AT5G10080, AT3G16010,
AT5G67490, AT3G49410, FACE2, AT5G06110, AT1G20110, GAMMA-ADAPTIN 1, DME, CPK30, AT5G46380, AT5G52780, TOM3, AT2G16020, AT1G16250, AT5G02240, AT2G08986, AT4G09160, AT1G47271, AT3G15110, AT2G18410, NTMC2T5.1, AT5G20820, HTA13, ARC6, AT3G44428, RTL2,
SYP73, AT1G61170, FAD3, AT4G35850, AT3G50050, HVA22H, AT1G77350, AT1G21010, SPL12, ROD1, AT5G63100, AT2G24310, AT2G25570, DAD1, AT1G44770, AT3G48800, GT18, AT4G10490, SLP1, AT4G11870, AT1G21790, HAG2, AT4G15890, AT3G15111, AT2G20620,
AT5G15070, AT5G14440, AT2G09990, AT5G10900, AT5G63010, AT1G04670, AT3G42150, AT3G04854, CCT1, AT1G26330, AT5G21050, MBAC1, AT3G53680, AT1G56045, ZIP2, AT1G28410, ACS12, AT5G27990, AT2G14878, SCAMP5, AT3G12345, ELF4-L4, AT4G18580, AT5G43420, AT4G05270,
DHS2, AT1G30757, Cpn60alpha2, AT3G18535, AT2G26120, AT2G37020, AT2G46900, AT4G28670, GTE7, AT3G56200, CYP722A1, AT4G39820, AT5G11580, AT5G04160, ROPGEF3, AT4G08800, AT3G05470, DGK7, RIC1, AT1G74770, AT5G14600, AT3G52570, SGP1, ANN5, AT2G19240,
AT4G15260, BIOF, OTP43, OGG1, AT2G33550, AT1G76170, AT4G38932, TCP8, AIR9, DL1D, dNK, AT2G14860, AT5G49525, AKINBETA1, AT1G12050, AT5G18150, AT5G04050, AT1G06210, AT3G11560, NAGS2, PAB2, AT5G39410, AT3G05300, AT4G16475, AT1G17450,
AT5G64830, AT4G34630, AT2G18400, AT3G56510, CSLD1, AT1G30475, LUL1, AT4G02090, WRKY42, AT3G09060, AT1G50980, AT4G37480, AT5G07800, AT1G22882, AT1G32860, PMH1, AT1G13500, GNA1, AT1G33350, DRB4, AT1G10720, AT5G13030, AT4G32700, emb1067, AT5G55508,
EXO70B2, AT5G64670, AT5G35300, ERF3, PERK14, AT3G44690, U2AF35B, SP1L4, XXT3, UCN, AT4G33940, HDA08, AT2G37160, AT2G44700, AT4G36420, AT5G65000, CHLI1, AT1G77780, TLP7, HCC1, AT4G26370, AT5G03204, AT1G67000, AT2G46540, AT3G22230,
AT1G35500, AGC1.7, RAB6A, CENP-C, AT1G73820, AT2G37370, AT3G01435, AT5G03285, AT5G65900, AT3G21000, AT3G41762, AT5G66810, AT1G48590, CPSF30, AT3G01340, AT1G08890, AT3G17560, SKIP2, PEX13, PLDGAMMA2, AT5G64540, AT2G20330, AT3G07460, AT5G60670, AT5G59732,
IQD23, AT1G22720, AT2G06166, AT3G61790, RFC3, AT5G14602, AT1G33220, At17.1, IP5PI, AT5G15581, BLH8, TDT, AT4G13955, CYSB, ACX5, AT3G22070, AT5G15690, AT5G40405, SHV3, AT3G52860, ABCG34, AT1G13810, AT2G19180, AT3G58020, AT1G55140,
AT2G07213, AT1G68280, AT4G37409, AT3G26360, AT3G13226, AT1G64590, UPL6, cycp3;1, EMB2219, AT1G77730, AT5G62440, Lhca6, ICME-LIKE2, COP13, AT5G63830, AT1G15930, AT5G12190, AT2G19310, AT1G05060, AT2G33006, AT1G65030, CXIP1, DRT112, RABA2b, ARI2,
EXO70C1, AT5G50410, AT4G32605, VSP2, AT2G14095, SLO1, AT1G59960, AT2G45320, AT4G13370, AT1G13160, AT1G77122, AT1G10585, AT5G61360, AT2G22530, RNS2, AT1G26660, AT5G39535, RECQ4A, AT3G45880, AT2G37035, AT3G11110, AT4G38310, PAA2, FBA4, AT5G64170,
CIPK7, SPHK2, CYP81D4, AT3G20850, ARI8, AT3G51990, TLP2, AT2G35945, AT2G21235, AT3G43291, AT2G18190, CUTA, AT3G18430, RanBPM, PAD3, AT5G08450, AT1G27150, AT2G42770, AT1G67365, DOF4.7, AT4G30910, AT2G07676, AT5G02850, PFI, AT1G51040,
AT2G30120, VDAC2, PHT1;7, HDH, AT3G13410, AT1G72080, AT5G60170, AT2G30230, AT4G37090, AXS1, AT4G21740, AT5G39560, EXL3, AT5G61835, AT2G46308, IQD25, AT1G01350, AT4G12130, AT2G31902, AT1G11765, RPL23AA, AT5G19930, GLCAK, CNGC10, TRS120,
AT1G01310, AT5G08320, AT3G08920, AT3G48425, AT2G32090, WRKY7, AT2G04940, AT3G59080, AT4G18815, SR, AT2G43540, AT5G27710, AT1G77420, AT2G45860, AT1G11880, VPS45, AT3G57570, AT3G49350, AT2G22610, AT5G10340, AT1G11740, AT4G26210, CRT3, AT1G75210, AT5G18525,
AT5G09540, AT4G03120, AT3G10680, CSY3, AT2G43865, AT2G22690, AT2G01480, AT2G33855, AT5G10190, AT3G45770, AT4G02760, AT1G12800, AT2G20480, AT2G31610, SULA, AT-HSFA5, ENODL1, AT3G26590, AT5G65560, INDH, AT1G26160, AT4G20080, AT3G14395, ALF4, AT3G16040,
AT3G27473, AT1G12020, AKR2, AT3G56670, NRAMP4, TGH, RPL3P, AT3G17998, SD3, MTO2, AT1G20890, EDA14, AT4G33370, PRMT7, AT4G01870, AT5G41920, AT5G02830, AT2G32220, ASPGB1, AT4G07408, AT1G15400, AXS2, AT5G42570, AT1G34020, AT4G19770,
AT5G61228, AT1G51172, MHX, AT4G02250, AT3G22968, AT1G65280, AT4G10140, TRM17, HBT, AT5G19025, AT4G29530, AT4G32680, ROC3, AT5G37840, AT2G15710, BPC6, AT1G28000, MIR859, EMB2261, EMB3129, AT1G48980, MEE51, AT1G19025, AT1G12810, AT3G03560,
AT1G71410, AT5G18490, AT5G39220, AT3G11160, WRKY58, EDA6, AT3G63230, AT5G43930, SDH1-2, AT1G48580, AT4G13720, POP4, AT2G17442, AT5G01225, VAMP714, HINT4, AT59, AT1G52347, AT4G25070, TOPP7, WHY3, AT4G02220, AT5G60700, NUDT2, AT5G03590,
PREP1, AT3G05190, AT5G58610, AT1G51580, ISPD, RIBA3, MBD8, NAC015, G2484-1, PPT1, AKR4C10, AT3G63510, GAMMA CA2, FH3, AT1G51645, DMR6, AT5G10910, AT5G45095, CTEXP, AT5G18780, IKU2, AT1G69020, ELF6, MEF18, AT3G51130,
AT1G29250, AT5G59945, AT3G09750, AT1G23790, AT1G03810, AT2G17660, AT5G05200, MCT1, TT8, XID, AT5G02220, OZF2, ABCB9, CYCH;1, AT1G03270, AT1G32570, ABCB21, MRE11, RPT4A, CYP71B38, ZCF125, AT3G02370, FRS7, RALFL21, AT2G42110,
RLK902, SWP, AT5G06590, AT1G71780, UBC32, AT1G47340, TRH1, AT3G23760, AT1G56540, RH36, SCI1, AT3G09860, AT5G37310, AtATG18a, AT3G01620, AT2G19340, AT5G57300, AT4G25940, AKRP, AT4G05490, AT2G16015, AT4G05460, IMPL1, MED32, CCP2,
STT3B, CLF, MAKR1, AT1G55770, AT1G23700, AT5G27460, PKS2, AT2G42140, AT1G72090, TAF4B, AT3G18870, AT1G27050, AT5G37485, AT5G42860, CCR2, AT1G01800, eIFiso4G2, AT5G47940, GGT2, AT5G53800, AT5G53270, HB-1, GTE2, AT3G50895, ENODL14
